developmental and epileptic encephalopathy 37
Mus musculus, Alliance of Genome Resources disease annotations

A developmental and epileptic encephalopathy characterized by onset of intractable seizures or abnormal movement in the first years of life and developmental delay or regression after seizure onset that has material basis in homozygous or compound heterozygous mutation in the FRRS1L gene (604574) on chromosome 9q31.

Identifier: DOID:0080435
Synonyms: DEE37; early infantile epileptic encephalopathy 37; EIEE37
Parent terms: is a early infantile epileptic encephalopathy; is a autosomal recessive disease; is a developmental and epileptic encephalopathy
Evidence codes: IEA electronic annotation; TAS traceable author statement

Associated genes (1):
- Frrs1l (ferric-chelate reductase 1 like): implicated, TAS (Frrs1l<tm1b(EUCOMM)Hmgu>) PMID:30692144 | implicated via orthology, IEA based on FRRS1L (Hsa)
